GO term: phosphatidylinositol kinase activity
Species: Mus musculus
Database: Gene Ontology annotations
Description: Catalysis of the reaction: ATP + a phosphatidylinositol = ADP + a phosphatidylinositol phosphate.
Identifier: GO:0052742
Synonyms: 1-phosphatidylinositol kinase activity
Parent terms: is a lipid kinase activity; is a phosphotransferase activity, alcohol group as acceptor
Child terms with annotated genes: 1-phosphatidylinositol-3-phosphate 5-kinase activity (1); 1-phosphatidylinositol 4-kinase activity (4); 1-phosphatidylinositol-3-kinase activity (10); 1-phosphatidylinositol-4-phosphate 5-kinase activity (8); 1-phosphatidylinositol-5-phosphate 4-kinase activity (3); 1-phosphatidylinositol-4-phosphate 3-kinase activity (7); 1-phosphatidylinositol-4,5-bisphosphate 3-kinase activity (7); 1-phosphatidylinositol-5-kinase activity (1)
Aspect: molecular function
Evidence codes: IEA electronic annotation; ISO sequence orthology

Genes annotated directly (1):
- Pik3c3 (phosphatidylinositol 3-kinase catalytic subunit type 3): enables, IEA; ISO

Genes annotated directly: enables, IEA (8):
Pikfyve Pip4k2a Pip4k2b Pip4k2c Pip5k1a Pip5k1b Pip5k1c Pip5kl1

Further genes annotated to more specific terms (15):
- Atm (ataxia telangiectasia mutated)
- Ipmk (inositol polyphosphate multikinase)
- Pi4k2a (phosphatidylinositol 4-kinase type 2 alpha)
- Pi4k2b (phosphatidylinositol 4-kinase type 2 beta)
- Pi4ka (phosphatidylinositol 4-kinase alpha)
- Pi4kb (phosphatidylinositol 4-kinase beta)
- Pik3c2a (phosphatidylinositol-4-phosphate 3-kinase catalytic subunit type 2 alpha)
- Pik3c2b (phosphatidylinositol-4-phosphate 3-kinase catalytic subunit type 2 beta)
- Pik3c2g (phosphatidylinositol-4-phosphate 3-kinase catalytic subunit type 2 gamma)
- Pik3ca (phosphatidylinositol-4,5-bisphosphate 3-kinase catalytic subunit alpha)
- Pik3cb (phosphatidylinositol-4,5-bisphosphate 3-kinase catalytic subunit beta)
- Pik3cd (phosphatidylinositol-4,5-bisphosphate 3-kinase catalytic subunit delta)
- Pik3cg (phosphatidylinositol-4,5-bisphosphate 3-kinase catalytic subunit gamma)
- Pik3r1 (phosphoinositide-3-kinase regulatory subunit 1)
- Pik3r6 (phosphoinositide-3-kinase regulatory subunit 6)
